Organism: Homo sapiens
Source: ChIP-Atlas target genes
Method: ChIP-seq peaks within 1 kb of the transcription start site, averaged over public experiments; at most 1,000 genes are listed

Genes ranked by mean peak score (95):
- CASC3 (CASC3 exon junction complex subunit)
- STAT6 (signal transducer and activator of transcription 6)
- VWA7 (von Willebrand factor A domain containing 7)
- TEX19 (testis expressed 19)
- CYP4F11 (cytochrome P450 family 4 subfamily F member 11)
- COL6A1 (collagen type VI alpha 1 chain)
- YBX3 (Y-box binding protein 3)
- YJU2 (YJU2 splicing factor homolog)
- ZNF829 (zinc finger protein 829)
- ZNF773 (zinc finger protein 773)
- ZNF568 (zinc finger protein 568)
- ARFGEF2 (ARF guanine nucleotide exchange factor 2)
- NDUFS7 (NADH:ubiquinone oxidoreductase core subunit S7)
- SPRING1 (SREBF pathway regulator in golgi 1)
- RNFT2 (ring finger protein, transmembrane 2)
- POLR2J3 (RNA polymerase II subunit J3)
- ZNF527 (zinc finger protein 527)
- ZNF790 (zinc finger protein 790)
- MDGA1 (MAM domain containing glycosylphosphatidylinositol anchor 1)
- ZNF566 (zinc finger protein 566)
- SPDYE14 (speedy/RINGO cell cycle regulator family member E14)
- SPDYE10 (speedy/RINGO cell cycle regulator family member E10)
- CASP7 (caspase 7)
- ZNF530 (zinc finger protein 530)
- NTNG2 (netrin G2)
- HERC5 (HECT and RLD domain containing E3 ubiquitin protein ligase 5)
- SPACA6 (sperm acrosome associated 6)
- ATXN7L2 (ataxin 7 like 2)
- UBE2QL1 (ubiquitin conjugating enzyme E2 QL1)
- EBF1 (EBF transcription factor 1)
- PLA2G7 (phospholipase A2 group VII)
- IFI44L (interferon induced protein 44 like)
- RSPH4A (radial spoke head component 4A)
- BRD7 (bromodomain containing 7)
- PAXBP1 (PAX3 and PAX7 binding protein 1)
- SLC7A2 (solute carrier family 7 member 2)
- SOX8 (SRY-box transcription factor 8)
- LMF1 (lipase maturation factor 1)
- WASF2 (WASP family member 2)
- ZNF471 (zinc finger protein 471)
- ZNF583 (zinc finger protein 583)
- LRFN1 (leucine rich repeat and fibronectin type III domain containing 1)
- ARSA (arylsulfatase A)
- PLEKHA4 (pleckstrin homology domain containing A4)
- CIC (capicua transcriptional repressor)
- ZNF571 (zinc finger protein 571)
- ZNF540 (zinc finger protein 540)
- ZCCHC24 (zinc finger CCHC-type containing 24)
- OBSL1 (obscurin like cytoskeletal adaptor 1)
- INHA (inhibin subunit alpha)
- BTN2A2 (butyrophilin subfamily 2 member A2)
- TBXA2R (thromboxane A2 receptor)
- NRSN2 (neurensin 2)
- CATSPERG (catsper channel auxiliary subunit gamma)
- SOAT1 (sterol O-acyltransferase 1)
- PIPOX (pipecolic acid and sarcosine oxidase)
- PCSK1N (proprotein convertase subtilisin/kexin type 1 inhibitor)
- PRRT4 (proline rich transmembrane protein 4)
- FAIM (Fas apoptotic inhibitory molecule)
- SELL (selectin L)
- FOXK1 (forkhead box K1)
- GPR137 (G protein-coupled receptor 137)
- LRFN3 (leucine rich repeat and fibronectin type III domain containing 3)
- TMEM114 (transmembrane protein 114)
- SMAP2 (small ArfGAP2)
- CD300A (CD300a molecule)
- ACTN2 (actinin alpha 2)
- DPF1 (double PHD fingers 1)
- TNFSF9 (TNF superfamily member 9)
- ECE1 (endothelin converting enzyme 1)
- DLGAP3 (DLG associated protein 3)
- ZNF383 (zinc finger protein 383)
- ZNF565 (zinc finger protein 565)
- ZNF146 (zinc finger protein 146)
- VANGL1 (VANGL planar cell polarity protein 1)
- RAB7B (RAB7B, member RAS oncogene family)
- ZNF233 (zinc finger protein 233)
- IFNAR1 (interferon alpha and beta receptor subunit 1)
- FOXS1 (forkhead box S1)
- ZNF345 (zinc finger protein 345)
- UBE2I (ubiquitin conjugating enzyme E2 I)
- COQ8B (coenzyme Q8B)
- SMG8 (SMG8 nonsense mediated mRNA decay factor)
- ZNF71 (zinc finger protein 71)
- PTP4A2 (protein tyrosine phosphatase 4A2)
- PLK5 (polo like kinase 5 (inactive))
- OPN4 (opsin 4)
- ASGR2 (asialoglycoprotein receptor 2)
- TMEM98 (transmembrane protein 98)
- SLC6A6 (solute carrier family 6 member 6)
- PTPRU (protein tyrosine phosphatase receptor type U)
- LCTL (lactase like)
- ZNF260 (zinc finger protein 260)
- NOD2 (nucleotide binding oligomerization domain containing 2)
- PIANP (PILR alpha associated neural protein)

Factor: ZNF300 (zinc finger protein 300)
